ZNF83 (zinc finger protein 83)
Homo sapiens, ChEA3 tissue library, lung

Content: genes co-expressed with the factor in samples of this tissue

Co-expressed genes (300):
XAF1, ZNF37BP, ZNF224, ZNF493, GSTM2, ZNF506, ODF2L, KLF8, AMY2B, SCART1, ZNF445, PEAK1, ABCA9, ZNF562, ASPA, CFLAR, SZT2, ABCC9, ZSCAN30, INTU, CLN5, ATXN3, ECHDC2, AGO3, STARD9,
GOLGA8N, KCNC4, FAM221A, CFAP69, ALPK1, FBXL20, STK33, CA5B, RPS6KA5, ZNF662, PARP15, TRIM22, SPTLC3, DDHD1, USP33, CATSPER2, GK5, SCAI, ZNF519, ZNF471, ZNF431, TTLL3, DMD, ZNF736, APOL4,
CAPS2, ADAMTSL3, N4BP2L2, CCDC125, MYLK3, SCD5, ZDHHC15, ACOT11, ZNF793, NAIP, KCNB1, C4BPB, EFCAB6, CYP46A1, COL28A1, CACNB4, CASP10, FAM228B, CECR7, ZNF529, OPHN1, ASB3, NSUN5P1, FGF13, CCDC30,
PPM1K, ZNF429, ZC3H11D, CCDC122, ZNF37A, ABCA6, KIAA1328, TMEM212, CYP3A5, WTIP, NEGR1, PLXDC1, ZBTB37, KPNA5, RP11-749H20.3, UNC80, THUMPD1, PPIP5K2, SPATA6L, FBXO15, MIPOL1, HTN1, RGMA, ZNF891, ERVW-1,
FAM241A, ZMYM6, HINFP, APOL6, SFT2D2, REV3L, NOPCHAP1, ADAM32, MTO1, SULT1B1, SLC35E3, ACADSB, CYSLTR1, SHPRH, EPPIN, CCDC144BP, B4GALNT2, TOGARAM2, FSIP2, RP11-9J18.1, ZNF621, ZNF26, ZNF280D, ZNF426, RASEF,
MGAT4C, HTRA4, HERC2P9, ACSM2A, MTRFR, HNRNPA1P54, GOLGA2P5, MAB21L3, CTD-2554C21.2, INO80C, HLA-DQA1, PGM5P2, STK3, EPB41L4A, PCDHA4, GNRHR2, TBC1D8B, CYB5R5, TCTN1, GLIPR1L2, PLEKHM1P1, GADL1, LINC02898, FAM47E, FRK,
GTF2IRD2B, ZNF788P, RP11-47I22.4, ARMCX4, GPALPP1, GOLGA6L9, EYS, KLHL33, NPHP3, PDE4DIP, AL023806.1, DYNAP, NXNL2, RP11-536C10.3, ATP10B, MCF2L2, EFHC1, TBC1D32, SLC35A3, INPP5B, CRYBB2P1, TMEM182, CFAP54, ZMAT1, CCDC169,
AP002962.1, SPINK9, ATP9B, RP11-153M7.3, RPAP2, XKR9, MROH7, SFXN2, TTC34, RP11-10O17.1, ORC4, KCNJ15, RDH16, ASTN2, LDHAL6CP, HERC2P8, DPY19L2P2, GTF2IP20, RP1-76C18.1, HERC2P5, ZNF439, HELB, STARD8, MPV17L, ACSF3,
RILPL1, NAPG, RP11-307A17.2, C4orf36, FAM227A, TEX9, SLCO1A2, LRIG2, ZNF585A, CCDC90B, NPIPB4, BLOC1S6, REXO1L1P, KIAA2012, SPEF2, ALG11, ACACB, GSG1, FTO, LRRTM4, ZNF667, CYB5R4, EFCAB3, TCAF2, TMEM45A,
WDPCP, TECRL, GTF2IP13, ZNF670-ZNF695, RP11-308D16.2, FAM153B, HTN3, SRD5A1, SERPINA10, PUS7L, AC008072.1, GOLGA8J, POTEC, SHC4, ANKRD20A3P, BBS5, ZNF677, GOLGA6L4, ZNF264, C15orf40, SLC22A25, L2HGDH, ZNF844, ZNF549, PACRGL,
RSRP1, DMAC2L, GYG2P1, SLC27A1, RP11-526A4.1, ZNF785, NFX1, LRCH3, METTL21A, ZNF320, NAALADL2, CYP4V2, CEP43, OR4A14P, CA5A, ANKRD20A8P, ANKRD36BP2, TTC7B, MYORG, GALR1, RGS12, ABCA10, TIGD1, ADH4, PGBD2,
POLR1HASP, IGFL4, SPP2, CSPG4P12, REL, ZKSCAN3, XKR4, ZNF480, NIBAN3, RP11-402K9.1, BCO2, TRIM38, RP11-484L7.2, ANGEL2, MED28, ZNF124, PCDH15, ZNF675, ZNF273, CHP2, FPGT-TNNI3K, LCLAT1, UTS2B, PLEKHA1, NEDD4
